Organism: Homo sapiens
Source: miEAA, NPInter mature

microRNAs (24):
- hsa-miR-1284
- hsa-miR-29b-2-5p
- hsa-miR-2116-3p
- hsa-miR-1305
- hsa-miR-4298
- hsa-miR-4300
- hsa-miR-4273
- hsa-miR-4279
- hsa-miR-4458
- hsa-miR-367-3p
- hsa-miR-4500
- hsa-miR-329-3p
- hsa-miR-186-3p
- hsa-miR-3160-3p
- hsa-miR-920
- hsa-miR-877-3p
- hsa-miR-216a-3p
- hsa-miR-26b-3p
- hsa-miR-576-3p
- hsa-miR-98-5p
- hsa-miR-3122
- hsa-miR-1302
- hsa-miR-362-3p
- hsa-miR-92a-1-5p

microRNA set: KHNYN
